Phenotype: sensitive to potassium chloride and sodium dodecyl sulfate (part 4 of 4)
Species: Schizosaccharomyces pombe
Database: PomBase single-locus phenotype annotations
Description: A phenotype observed in the vegetative growth phase of the life cycle in which cells show increased sensitivity to a combination of potassium chloride and sodium dodecyl sulfate. Cells stop growing (and may die) at concentrations of potassium chloride and sodium dodecyl sulfate that allow wild type cells to grow.
Identifier: FYPO:0007924
Parent terms: is a increased sensitivity to chemical during vegetative growth

Genes whose perturbation gives this phenotype, continued:
- leu1: leu1delta (deletion, cell growth assay) PMID:37787768
- SPOM_SPCC825.01: SPCC825.01delta (deletion, cell growth assay) PMID:37787768
- ago1: ago1delta (deletion, cell growth assay) PMID:37787768
- met1: met1delta (deletion, cell growth assay) PMID:37787768
- fbh1 (DNA helicase I, ubiquitin ligase F-box adaptor Fbh1): fbh1delta (deletion, cell growth assay) PMID:37787768
- gdt2: gdt2delta (deletion, cell growth assay) PMID:37787768
- SPOM_SPAC458.02C: SPAC458.02cdelta (deletion, cell growth assay) PMID:37787768
- sck1: sck1delta (deletion, cell growth assay) PMID:37787768
- mpa1: mpa1delta (deletion, cell growth assay) PMID:37787768
- rog1: rog1delta (deletion, cell growth assay) PMID:37787768
- vac8 (protein Vac8): vac8delta (deletion, cell growth assay) PMID:37787768
- mdv1: mdv1delta (deletion, cell growth assay) PMID:37787768
- SPOM_SPBC405.02C: SPBC405.02cdelta (deletion, cell growth assay) PMID:37787768
- coq11: coq11delta (deletion, cell growth assay) PMID:37787768
- gpa2 (heterotrimeric G protein alpha-2 subunit Gpa2): gpa2delta (deletion, cell growth assay) PMID:37787768
- tos4: tos4delta (deletion, cell growth assay) PMID:37787768
- rpl2401: rpl2401delta (deletion, cell growth assay) PMID:37787768
- ght5: ght5delta (deletion, cell growth assay) PMID:37787768
- rrp17: rrp17delta (deletion, cell growth assay) PMID:37787768
- naa38: naa38delta (deletion, cell growth assay) PMID:37787768
- pek1: pek1delta (deletion, cell viability assay) PMID:34984977; pek1delta (deletion, cell growth assay) PMID:37787768
- ubi1: ubi1delta (deletion, cell growth assay) PMID:37787768
- gem1: gem1delta (deletion, cell growth assay) PMID:37787768
- nod1: nod1delta (deletion, cell growth assay) PMID:37787768
- gbs1: gbs1delta (deletion, cell growth assay) PMID:37787768
- SPOM_SPAP27G11.14C: SPAP27G11.14cdelta (deletion, cell growth assay) PMID:37787768
- arv1: arv1delta (deletion, cell growth assay) PMID:37787768
- kpa1: kpa1delta (deletion, cell growth assay) PMID:37787768
- cox4: cox4delta (deletion, cell growth assay) PMID:37787768
- rex1 (3'-5'- exoribonuclease Rex1): rex1delta (deletion, cell growth assay) PMID:37787768
- atp17: atp17delta (deletion, cell growth assay) PMID:37787768
- elp6: elp6delta (deletion, cell growth assay) PMID:34984977; elp6delta (deletion, cell viability assay) PMID:34984977
- clr4: clr4delta (deletion, cell growth assay) PMID:37787768
- tea1: tea1delta (deletion, cell growth assay) PMID:37787768
- adn3: adn3delta (deletion, cell growth assay) PMID:37787768
- ubx2: ubx2delta (deletion, cell growth assay) PMID:37787768
- pep3: pep3delta (deletion, cell growth assay) PMID:37787768
- vac7: vac7delta (deletion, cell growth assay) PMID:37787768
- SPOM_SPBC1604.04: SPBC1604.04delta (deletion, cell growth assay) PMID:37787768
- siw14: siw14delta (deletion, cell growth assay) PMID:37787768
- SPOM_SPAC10F6.14C (ABC1 kinase family protein): SPAC10F6.14cdelta (deletion, cell growth assay) PMID:34984977
- uba42: uba42delta (deletion, cell growth assay) PMID:37787768
- kap114: kap114delta (deletion, cell growth assay) PMID:37787768
- int6: int6delta (deletion, cell growth assay) PMID:34984977; int6delta (deletion, cell viability assay) PMID:34984977; int6delta (deletion, cell growth assay) PMID:37787768
- vps16: vps16delta (deletion, cell growth assay) PMID:37787768
- apm3: apm3delta (deletion, cell growth assay) PMID:37787768
- utp16: utp16delta (deletion, cell growth assay) PMID:37787768
- usp102 (U1 snRNP-associated protein Usp102): usp102delta (deletion, cell growth assay) PMID:37787768
- dre4: dre4delta (deletion, cell growth assay) PMID:37787768
- pyp2: pyp2delta (deletion, cell growth assay) PMID:37787768
- rad25: rad25delta (deletion, cell growth assay) PMID:37787768
- trx2: trx2delta (deletion, cell growth assay) PMID:37787768
- grp1: grp1delta (deletion, cell growth assay) PMID:37787768
- sif2: sif2delta (deletion, cell growth assay) PMID:37787768
- cgi121: cgi121delta (deletion, cell growth assay) PMID:37787768
- arg1: arg1delta (deletion, cell growth assay) PMID:37787768
- air1: air1delta (deletion, cell growth assay) PMID:37787768
- rtc3: rtc3delta (deletion, cell growth assay) PMID:37787768
- SPOM_SPBC21C3.15C: SPBC21C3.15cdelta (deletion, cell growth assay) PMID:37787768
- pop2: pop2delta (deletion, cell growth assay) PMID:37787768
- thf1 (C1-5,6,7,8-tetrahydrofolate (THF) synthase, trifunctional enzyme Thf1): thf1delta (deletion, cell growth assay) PMID:37787768
- fmc1: fmc1delta (deletion, cell growth assay) PMID:37787768
- SPOM_SPBP4H10.07: SPBP4H10.07delta (deletion, cell growth assay) PMID:37787768
- ubc13: ubc13delta (deletion, cell growth assay) PMID:37787768
- cuf1 (Cu-sensing transcription factor Cuf1): cuf1delta (deletion, cell growth assay) PMID:37787768
- SPOM_SPBPB2B2.08: SPBPB2B2.08delta (deletion, cell growth assay) PMID:37787768
- dml1 (GTPase dml1): dml1delta (deletion, cell growth assay) PMID:37787768
- SPOM_SPCC663.18 (GTPAse-interacting protein): SPCC663.18delta (deletion, cell growth assay) PMID:37787768
- png1: png1delta (deletion, cell growth assay) PMID:37787768
- par2: par2delta (deletion, cell growth assay) PMID:37787768
- mtl16: mtl16delta (deletion, cell growth assay) PMID:37787768
- meu22: meu22delta (deletion, cell growth assay) PMID:37787768
- snr1: snr1delta (deletion, cell growth assay) PMID:37787768
- arp42: arp42delta (deletion, cell growth assay) PMID:37787768
- nep2: nep2delta (deletion, cell growth assay) PMID:37787768
- slc1: slc1delta (deletion, cell growth assay) PMID:37787768
- cox17: cox17delta (deletion, cell growth assay) PMID:37787768
- mpc2 (pyruvate transmembrane transporter Mpc2): mpc2delta (deletion, cell growth assay) PMID:37787768
- moe1 (translation initiation factor eIF3d): moe1delta (deletion, cell viability assay) PMID:34984977
- fml2: fml2delta (deletion, cell growth assay) PMID:37787768
- rpl501: rpl501delta (deletion, cell growth assay) PMID:37787768
- csc4: csc4delta (deletion, cell growth assay) PMID:37787768
- pan1: pan1delta (deletion, cell growth assay) PMID:37787768
- ada2: ada2delta (deletion, cell growth assay) PMID:37787768
- cwf14: cwf14delta (deletion, cell growth assay) PMID:37787768
- SPOM_SPBP8B7.26: SPBP8B7.26delta (deletion, cell growth assay) PMID:37787768
- ndi1: ndi1delta (deletion, cell growth assay) PMID:37787768
- emc6: emc6delta (deletion, cell growth assay) PMID:37787768
- lvs1: lvs1delta (deletion, cell growth assay) PMID:37787768
- cwf19: cwf19delta (deletion, cell growth assay) PMID:37787768
- SPOM_SPACUNK4.15: SPACUNK4.15delta (deletion, cell growth assay) PMID:37787768
- ted1: ted1delta (deletion, cell growth assay) PMID:37787768
- ric1: ric1delta (deletion, cell growth assay) PMID:37787768
- rpl15: rpl15delta (deletion, cell growth assay) PMID:37787768
- sip1: sip1delta (deletion, cell growth assay) PMID:37787768
- sdg1: sdg1delta (deletion, cell growth assay) PMID:37787768
- rud3: rud3delta (deletion, cell growth assay) PMID:37787768
- ddb1: ddb1delta (deletion, cell growth assay) PMID:37787768
- sfr1: sfr1delta (deletion, cell growth assay) PMID:37787768
- alg5: alg5delta (deletion, cell growth assay) PMID:37787768
- liz1: liz1delta (deletion, cell growth assay) PMID:37787768
- SPOM_SPBC23G7.14: SPBC23G7.14delta (deletion, cell growth assay) PMID:37787768
- tra1: tra1delta (deletion, cell growth assay) PMID:37787768
- hos2: hos2delta (deletion, cell growth assay) PMID:37787768
- SPOM_SPAC27E2.12: SPAC27E2.12delta (deletion, cell growth assay) PMID:37787768
- rdl2 (thiosulfate sulfurtransferase Rdl2): rdl2delta (deletion, cell growth assay) PMID:37787768
- omh6: omh6delta (deletion, cell growth assay) PMID:37787768
- got1: got1delta (deletion, cell growth assay) PMID:37787768
- dbr1: dbr1delta (deletion, cell growth assay) PMID:37787768
- rps1702: rps1702delta (deletion, cell growth assay) PMID:37787768
- rqt2: rqt2delta (deletion, cell growth assay) PMID:37787768
- mbf1: mbf1delta (deletion, cell growth assay) PMID:37787768
- hal3: hal3delta (deletion, cell growth assay) PMID:37787768
- mal3: mal3delta (deletion, cell growth assay) PMID:37787768
- meu29 (protein meu29): meu29delta (deletion, cell growth assay) PMID:37787768
- gda1: gda1delta (deletion, cell growth assay) PMID:37787768
- met11: met11delta (deletion, cell growth assay) PMID:37787768
- SPOM_SPCC622.15C (uncharacterized protein): SPCC622.15cdelta (deletion, cell growth assay) PMID:37787768
- med18: med18delta (deletion, cell growth assay) PMID:37787768
- aps2: aps2delta (deletion, cell growth assay) PMID:37787768
- met6: met6delta (deletion, cell growth assay) PMID:37787768
- knh2: knh2delta (deletion, cell growth assay) PMID:37787768
- pab2: pab2delta (deletion, cell growth assay) PMID:37787768
- srp14 (signal recognition particle subunit Srp14): srp14delta (deletion, cell growth assay) PMID:37787768
- pfd4: pfd4delta (deletion, cell growth assay) PMID:37787768
- ade4: ade4delta (deletion, cell growth assay) PMID:37787768
- rrg9: rrg9delta (deletion, cell growth assay) PMID:37787768
- loz1: loz1delta (deletion, cell growth assay) PMID:37787768
- SPOM_SPCC191.05C: SPCC191.05cdelta (deletion, cell growth assay) PMID:37787768
- SPBC460.05: SPBC460.05delta (deletion, cell growth assay) PMID:37787768
- wis1: wis1delta (deletion, cell viability assay) PMID:34984977; wis1delta (deletion, cell growth assay) PMID:37787768
- ptc3: ptc3delta (deletion, cell growth assay) PMID:37787768
- sdh8: sdh8delta (deletion, cell growth assay) PMID:37787768
- ubi4: ubi4delta (deletion, cell growth assay) PMID:37787768
- puf4: puf4delta (deletion, cell growth assay) PMID:37787768
- SPOM_SPAC16A10.03C: SPAC16A10.03cdelta (deletion, cell growth assay) PMID:37787768
- tea3: tea3delta (deletion, cell growth assay) PMID:37787768
- ppr2 (PPR repeat-containing protein Ppr2): ppr2delta (deletion, cell growth assay) PMID:37787768
- pmt1: pmt1delta (deletion, cell growth assay) PMID:37787768
- rps901: rps901delta (deletion, cell growth assay) PMID:37787768
- nrd1 (RNA-binding protein Nrd1): nrd1delta (deletion, cell growth assay) PMID:37787768
- deg1: deg1delta (deletion, cell growth assay) PMID:37787768
- cox9: cox9delta (deletion, cell growth assay) PMID:37787768
- trs8501 (TRAPP complex subunit Trs85): trs8501delta (deletion, cell growth assay) PMID:37787768
- mmp1: mmp1delta (deletion, cell growth assay) PMID:37787768
- nem2: nem2delta (deletion, cell growth assay) PMID:37787768
- coq10: coq10delta (deletion, cell growth assay) PMID:37787768
- rps1501: rps1501delta (deletion, cell growth assay) PMID:37787768
- SPOM_SPBC1604.16C: SPBC1604.16cdelta (deletion, cell growth assay) PMID:37787768
- cbp7: cbp7delta (deletion, cell growth assay) PMID:37787768
- abp1: abp1delta (deletion, cell growth assay) PMID:37787768
- sty1: sty1delta (deletion, cell growth assay) PMID:37787768
- atg8: atg8delta (deletion, cell growth assay) PMID:37787768
- est1 (telomerase regulator Est1): est1delta (deletion, cell growth assay) PMID:37787768
- abz2: abz2delta (deletion, cell growth assay) PMID:37787768
- cul4: cul4delta (deletion, cell growth assay) PMID:37787768
- bdf1: bdf1delta (deletion, cell growth assay) PMID:37787768
- cnp3: cnp3delta (deletion, cell growth assay) PMID:37787768
- rpl702: rpl702delta (deletion, cell growth assay) PMID:37787768
- rhp18 (postreplication repair E3 ubiquitin-protein ligase): rhp18delta (deletion, cell growth assay) PMID:37787768
- oct1: oct1delta (deletion, cell growth assay) PMID:37787768
- bud23: bud23delta (deletion, cell growth assay) PMID:37787768
- tas3: tas3delta (deletion, cell growth assay) PMID:37787768
- mph1: mph1delta (deletion, cell growth assay) PMID:37787768
- SPOM_SPAC824.09C (GTPase-activating protein): age1delta (deletion, cell growth assay) PMID:37787768
- aim41: aim41delta (deletion, cell growth assay) PMID:37787768
- urg2: urg2delta (deletion, cell growth assay) PMID:37787768
- mto1: mto1delta (deletion, cell growth assay) PMID:37787768
- vtc2: vtc2delta (deletion, cell growth assay) PMID:37787768
- sgf11 (SAGA complex deubiquitinating submodule subunit Sgf11): sgf11delta (deletion, cell growth assay) PMID:37787768
- tim18: sdh4delta (deletion, cell growth assay) PMID:37787768
- SPOM_SPAC8E11.05C: laa2delta (deletion, cell growth assay) PMID:37787768
- ppk11: ppk11delta (deletion, cell growth assay) PMID:37787768
- atx1: atx1delta (deletion, cell growth assay) PMID:37787768
- rif1: rif1delta (deletion, cell growth assay) PMID:37787768
- rpl401: rpl401delta (deletion, cell growth assay) PMID:37787768
- pfl8: pfl8delta (deletion, cell growth assay) PMID:37787768
- pac2: pac2delta (deletion, cell growth assay) PMID:37787768
- trm5: trm5delta (deletion, cell growth assay) PMID:37787768
- SPOM_SPBC1773.04: SPBC1773.04delta (deletion, cell growth assay) PMID:37787768
- paf1: paf1delta (deletion, cell growth assay) PMID:37787768
- cay1: cay1delta (deletion, cell growth assay) PMID:37787768
- iec3: iec3delta (deletion, cell growth assay) PMID:37787768
- gpd2: gpd2delta (deletion, cell viability assay) PMID:34984977; gpd2delta (deletion, cell growth assay) PMID:37787768
- sec71: sec71delta (deletion, cell growth assay) PMID:37787768
- ips1: ips1delta (deletion, cell growth assay) PMID:37787768
- atg6: atg6delta (deletion, cell growth assay) PMID:37787768
- SPOM_SPCC330.07C: SPCC330.07cdelta (deletion, cell growth assay) PMID:37787768
- dsc5: dsc5delta (deletion, cell growth assay) PMID:37787768
- rpl3702: rpl3702delta (deletion, cell growth assay) PMID:37787768
- mga2: mga2delta (deletion, cell growth assay) PMID:37787768
- gid8: gid8delta (deletion, cell growth assay) PMID:37787768
- SPOM_SPBC23G7.13C (urea transporter): SPBC23G7.13cdelta (deletion, cell growth assay) PMID:37787768
- mrl1: mrl1delta (deletion, cell growth assay) PMID:37787768
- arb2 (argonaute binding protein 2): arb2delta (deletion, cell growth assay) PMID:37787768
- cbm1 (cellulose-binding domain-containing protein): cbm1delta (deletion, cell growth assay) PMID:37787768
- rec14: rec14delta (deletion, cell growth assay) PMID:37787768
- scp1: scp1delta (deletion, cell growth assay) PMID:37787768
- iph1: iph1delta (deletion, cell growth assay) PMID:37787768
- sdo1: sdo1delta (deletion, cell growth assay) PMID:37787768
- rtf2 (DNA replication termination factor Rtf2): rtf2delta (deletion, cell growth assay) PMID:37787768
- mtf2: mtf2delta (deletion, cell growth assay) PMID:37787768
- ckb2: ckb2delta (deletion, cell growth assay) PMID:37787768
- plb1: plb1delta (deletion, cell growth assay) PMID:34984977; plb1delta (deletion, cell viability assay) PMID:34984977; plb1delta (deletion, cell growth assay) PMID:37787768
- par1: par1delta (deletion, cell growth assay) PMID:34984977; par1delta (deletion, cell viability assay) PMID:34984977
- bbc1: bbc1delta (deletion, cell growth assay) PMID:37787768
- tea5: tea5delta (deletion, cell growth assay) PMID:37787768
- ntp1: ntp1delta (deletion, cell growth assay) PMID:37787768
- mde7: mde7delta (deletion, cell growth assay) PMID:37787768
- tlc4: tlc4delta (deletion, cell growth assay) PMID:34984977; tlc4delta (deletion, cell growth assay) PMID:37787768
- arp6: arp6delta (deletion, cell growth assay) PMID:37787768
- zip1: zip1delta (deletion, cell growth assay) PMID:37787768
- SPOM_SPBC12D12.05C (calcium-binding subfamily carrier protein): SPBC12D12.05cdelta (deletion, cell growth assay) PMID:37787768
- git1 (C2 domain protein Git1): git1delta (deletion, cell growth assay) PMID:37787768
- mam301: mam301delta (deletion, cell growth assay) PMID:37787768
- atp20: atp20delta (deletion, cell growth assay) PMID:37787768
- mug8: mug8delta (deletion, cell growth assay) PMID:37787768
- nop16: nop16delta (deletion, cell growth assay) PMID:37787768
- mus7: mus7delta (deletion, cell growth assay) PMID:37787768
- vas2: vas2delta (deletion, cell growth assay) PMID:37787768
- ade5: ade5delta (deletion, cell growth assay) PMID:37787768
- gas5: gas5delta (deletion, cell growth assay) PMID:37787768
- sea3: sea3delta (deletion, cell growth assay) PMID:37787768
- leu3 (2-isopropylmalate synthase Leu3): leu3delta (deletion, cell growth assay) PMID:37787768
- rrf1 (translation termination factor Rrf1): rrf1delta (deletion, cell growth assay) PMID:34984977; rrf1delta (deletion, cell growth assay) PMID:37787768
- sec65: sec65delta (deletion, cell growth assay) PMID:37787768
- acb1: acb1delta (deletion, cell growth assay) PMID:37787768
- ath1: ath1delta (deletion, cell growth assay) PMID:37787768
- ppk29: ppk29delta (deletion, cell growth assay) PMID:37787768
- lip2: lip2delta (deletion, cell growth assay) PMID:37787768
- cox24: cox24delta (deletion, cell growth assay) PMID:37787768
- rad50: rad50delta (deletion, cell growth assay) PMID:37787768
- tbc13: tbc13delta (deletion, cell growth assay) PMID:37787768
- fft3 (protein Fft3): fft3delta (deletion, cell growth assay) PMID:37787768
- dcc1: dcc1delta (deletion, cell growth assay) PMID:37787768
- lsc1: lsc1delta (deletion, cell growth assay) PMID:37787768
- apl3: apl3delta (deletion, cell growth assay) PMID:34984977; apl3delta (deletion, cell growth assay) PMID:37787768
- gut2: gut2delta (deletion, cell growth assay) PMID:37787768
- wdr7: wdr7delta (deletion, cell growth assay) PMID:37787768
- pat10: pat10delta (deletion, cell growth assay) PMID:37787768
- itt1 (ubiquitin-protein ligase E3): itt1delta (deletion, cell growth assay) PMID:37787768
- SPOM_SPBC1711.15C: SPBC1711.15cdelta (deletion, cell growth assay) PMID:37787768
- sib3: sib3delta (deletion, cell growth assay) PMID:37787768
- new15: new15delta (deletion, cell growth assay) PMID:37787768
- mre11: mre11delta (deletion, cell growth assay) PMID:37787768
- rcf2: rcf2delta (deletion, cell growth assay) PMID:37787768
- atg7: atg7delta (deletion, cell growth assay) PMID:37787768
- mhf2: mhf2delta (deletion, cell growth assay) PMID:37787768
- wdr44 (WD repeat-containing protein): wdr44delta (deletion, cell viability assay) PMID:34984977; wdr44delta (deletion, cell growth assay) PMID:37787768
- nht1: nht1delta (deletion, cell growth assay) PMID:37787768
- ear1: ear1delta (deletion, cell growth assay) PMID:37787768
- lys9: lys9delta (deletion, cell growth assay) PMID:37787768
- SPOM_SPBC18H10.05: SPBC18H10.05delta (deletion, cell growth assay) PMID:37787768
- sts5: sts5delta (deletion, cell growth assay) PMID:37787768
- SPOM_SPBC13E7.07: SPBC13E7.07delta (deletion, cell growth assay) PMID:37787768
- gef1: gef1delta (deletion, cell growth assay) PMID:37787768
- pcc1: pcc1delta (deletion, cell growth assay) PMID:37787768
- caf5: caf5delta (deletion, cell growth assay) PMID:37787768
- spc34: spc34delta (deletion, cell growth assay) PMID:37787768
- dhm1: dhm1delta (deletion, cell growth assay) PMID:37787768
- swd22: swd22delta (deletion, cell growth assay) PMID:37787768
- rpl4101: rpl4101delta (deletion, cell growth assay) PMID:37787768
- SPOM_SPCC417.16: SPCC417.16delta (deletion, cell growth assay) PMID:37787768
- SPOM_SPBC20F10.03: SPBC20F10.03delta (deletion, cell growth assay) PMID:37787768
- SPOM_SPAC513.02 (phosphoglycerate mutase/6-phosphofructo-2-kinase family): SPAC513.02delta (deletion, cell growth assay) PMID:37787768
- pcf1 (histone H3-H4 chaperone, CAF assembly factor (CAF-1) complex subunit A Pcf1): pcf1delta (deletion, cell growth assay) PMID:37787768
- spo6: spo6delta (deletion, cell growth assay) PMID:37787768
- gsf1: gsf1delta (deletion, cell growth assay) PMID:37787768
- sws1 (SWIM domain-containing Srs2-interacting protein 1): sws1delta (deletion, cell growth assay) PMID:37787768
- dad3: dad3delta (deletion, cell growth assay) PMID:37787768
- SPOM_SPCC594.04C: SPCC594.04cdelta (deletion, cell growth assay) PMID:37787768
- fyv4: fyv4delta (deletion, cell growth assay) PMID:37787768
- rad52: rad52delta (deletion, cell growth assay) PMID:37787768
- tor1: tor1delta (deletion, cell growth assay) PMID:34984977; tor1delta (deletion, cell viability assay) PMID:34984977; tor1delta (deletion, cell growth assay) PMID:37787768
- psu2 (beta-glucosidase Psu2): psu2delta (deletion, cell growth assay) PMID:37787768
- rad26: rad26delta (deletion, cell growth assay) PMID:37787768
- vps20: vps20delta (deletion, cell growth assay) PMID:37787768
- hsr1: hsr1delta (deletion, cell growth assay) PMID:37787768
- mug70: mug70delta (deletion, cell growth assay) PMID:37787768
- rps1402: rps1402delta (deletion, cell growth assay) PMID:37787768
- rpl39: rpl39delta (deletion, cell growth assay) PMID:37787768
- kgd1: kgd1delta (deletion, cell growth assay) PMID:34984977; kgd1delta (deletion, cell growth assay) PMID:37787768
- ppr8: ppr8delta (deletion, cell growth assay) PMID:37787768
- SPOM_SPAC652.01: SPAC652.01delta (deletion, cell growth assay) PMID:37787768
- dnf2: dnf2delta (deletion, cell growth assay) PMID:37787768
- rqc1: rqc1delta (deletion, cell growth assay) PMID:37787768
- SPOM_SPCC736.02: SPCC736.02delta (deletion, cell growth assay) PMID:37787768
- mrpl1: mrpl1delta (deletion, cell growth assay) PMID:34984977; mrpl1delta (deletion, cell growth assay) PMID:37787768
- erg5: erg5delta (deletion, cell growth assay) PMID:37787768
- naa20: naa20delta (deletion, cell growth assay) PMID:37787768
- SPOM_SPAC1805.16C: SPAC1805.16cdelta (deletion, cell growth assay) PMID:37787768
- rhp14: rhp14delta (deletion, cell growth assay) PMID:37787768
- fep1: fep1delta (deletion, cell growth assay) PMID:37787768
- SPOM_SPAC186.03: SPAC186.03delta (deletion, cell growth assay) PMID:37787768
- fab1: fab1delta (deletion, cell growth assay) PMID:37787768
- naa40: naa40delta (deletion, cell growth assay) PMID:37787768
- arg6: arg6delta (deletion, cell growth assay) PMID:37787768
- cyp4: cyp4delta (deletion, cell growth assay) PMID:37787768
- hht1: hht1delta (deletion, cell growth assay) PMID:34984977; hht1delta (deletion, cell growth assay) PMID:37787768
- rpl1702: rpl1702delta (deletion, cell growth assay) PMID:37787768
- atp10: atp10delta (deletion, cell growth assay) PMID:37787768
- fmt1: fmt1delta (deletion, cell growth assay) PMID:37787768
- trm140: trm140delta (deletion, cell growth assay) PMID:37787768
- ppm2: ppm2delta (deletion, cell growth assay) PMID:37787768
- isu1: isu1delta (deletion, cell growth assay) PMID:37787768
- SPOM_SPAC5H10.10: SPAC5H10.10delta (deletion, cell growth assay) PMID:37787768
- new25: new25delta (deletion, cell growth assay) PMID:37787768
- rpl1502: rpl1502delta (deletion, cell growth assay) PMID:37787768
- fio1: fio1delta (deletion, cell growth assay) PMID:37787768
- ilv1: ilv1delta (deletion, cell growth assay) PMID:37787768
- izh3: izh3delta (deletion, cell growth assay) PMID:37787768
- pmd1: pmd1delta (deletion, cell growth assay) PMID:37787768
- mde4: mde4delta (deletion, cell growth assay) PMID:37787768
- ash2: ash2delta (deletion, cell growth assay) PMID:37787768
- new20 (protein new20): new20delta (deletion, cell growth assay) PMID:37787768
- SPOM_SPBC1709.16C: SPBC1709.16cdelta (deletion, cell growth assay) PMID:37787768
- abo1: abo1delta (deletion, cell growth assay) PMID:37787768
- pet1: pet1delta (deletion, cell growth assay) PMID:37787768
- mug132: mug132delta (deletion, cell growth assay) PMID:37787768
- csc1: csc1delta (deletion, cell growth assay) PMID:37787768
- sle1: sle1delta (deletion, cell growth assay) PMID:37787768
- apm4: apm4delta (deletion, cell growth assay) PMID:37787768
- ppm1: ppm1delta (deletion, cell growth assay) PMID:37787768
- sft1: sft1delta (deletion, cell growth assay) PMID:37787768
- vps1301: vps1301delta (deletion, cell growth assay) PMID:37787768
- trs8502: trs8502delta (deletion, cell growth assay) PMID:37787768
- med20: med20delta (deletion, cell growth assay) PMID:37787768
- sec72: sec72delta (deletion, cell growth assay) PMID:37787768
- SPOM_SPBPB2B2.07C: SPBPB2B2.07cdelta (deletion, cell growth assay) PMID:37787768
- SPOM_SPAPB8E5.08: SPAPB8E5.08delta (deletion, cell growth assay) PMID:37787768
- asc1: asc1delta (deletion, cell growth assay) PMID:37787768
- gar2: gar2delta (deletion, cell growth assay) PMID:37787768
- hap2: hap2delta (deletion, cell growth assay) PMID:37787768
- otu2: otu2delta (deletion, cell growth assay) PMID:37787768
- rpl4302: rpl4302delta (deletion, cell growth assay) PMID:37787768
- SPOM_SPCC757.02C: SPCC757.02cdelta (deletion, cell growth assay) PMID:37787768
- SPOM_SPAC12G12.16C: SPAC12G12.16cdelta (deletion, cell growth assay) PMID:37787768
- vid27: vid27delta (deletion, cell growth assay) PMID:37787768
- rps1401: rps1401delta (deletion, cell growth assay) PMID:37787768
- dbp7: dbp7delta (deletion, cell growth assay) PMID:37787768
- ccq1: ccq1delta (deletion, cell growth assay) PMID:37787768
- not11: not11delta (deletion, cell growth assay) PMID:37787768
- isp6: isp6delta (deletion, cell growth assay) PMID:37787768
- sfp1: sfp1delta (deletion, cell growth assay) PMID:37787768
- ppr7: ppr7delta (deletion, cell growth assay) PMID:37787768
- gde1: gde1delta (deletion, cell growth assay) PMID:37787768
- jac1: jac1delta (deletion, cell growth assay) PMID:37787768
- tco1: tco1delta (deletion, cell growth assay) PMID:37787768
- utp502: utp502delta (deletion, cell growth assay) PMID:37787768
- srp40: srp40delta (deletion, cell growth assay) PMID:37787768
- qcr9: qcr9delta (deletion, cell growth assay) PMID:37787768
- dsk1: dsk1delta (deletion, cell growth assay) PMID:37787768
- mmd1: mmd1delta (deletion, cell growth assay) PMID:37787768
- ubi5: ubi5delta (deletion, cell growth assay) PMID:37787768
- uge1: uge1delta (deletion, cell growth assay) PMID:37787768
- SPOM_SPCC594.02C: SPCC594.02cdelta (deletion, cell growth assay) PMID:37787768
- sst4: sst4delta (deletion, cell growth assay) PMID:37787768
- SPOM_SPBC21.03C: SPBC21.03cdelta (deletion, cell growth assay) PMID:37787768
- ach1: ach1delta (deletion, cell growth assay) PMID:37787768
- dom34: dom34delta (deletion, cell growth assay) PMID:37787768
- gap1: gap1delta (deletion, cell growth assay) PMID:37787768
- ubc12: ubc12delta (deletion, cell growth assay) PMID:37787768
- qtr1: qtr1delta (deletion, cell growth assay) PMID:37787768
